Set: Tensin phosphatase, C2 domain
Species: Homo sapiens
Database: Enrichr library InterPro Domains 2019
Set type: genes whose proteins contain a domain or belong to a family
Resource: https://www.ebi.ac.uk/interpro/

Genes (9):
TNS2, PTEN, TPTE2P1, TNS1, TNS3, TPTE, TPTE2, DNAJC6, GAK
